# xylan O-acetyltransferase activity

Organism: Arabidopsis thaliana
Source: Gene Ontology annotations
Aspect: molecular function
Evidence codes: IDA direct assay; IMP mutant phenotype; TAS traceable author statement

Catalysis of the reaction: acetyl-CoA + a xylan= CoA + an acetylated xylan.

Genes annotated directly (8):
- AT3G03210 (Pmr5/Cas1p GDSL/SGNH-like acyl-esterase family protein): enables, TAS PMID:25681330
- ESK1 (trichome birefringence-like protein (DUF828)): enables, IDA PMID:25141999; IDA PMID:32354790
- TBL3 (trichome birefringence-like protein (DUF828)): enables, IMP PMID:26556650
- TBL31 (trichome birefringence-like protein (DUF828)): enables, IMP PMID:26556650
- TBL32 (TRICHOME BIREFRINGENCE-LIKE 32): enables, IMP PMID:26745802
- TBL33 (TRICHOME BIREFRINGENCE-LIKE 33): enables, IMP PMID:26745802
- TBL34 (TRICHOME BIREFRINGENCE-LIKE 34): enables, IMP PMID:26795157
- TBL35 (TRICHOME BIREFRINGENCE-LIKE 35): enables, IMP PMID:26795157

Identifier: GO:1990538
Parent terms: is a O-acetyltransferase activity
